Organism: Xenopus laevis
Source: Gene Ontology annotations
Aspect: biological process
Evidence codes: IEA electronic annotation

Genes annotated directly (1):
- pcf11.S (PCF11, cleavage and polyadenylation factor subunit S homeolog): acts upstream of or within, IEA

GO term: termination of RNA polymerase II transcription
A transcription termination process that completes the production of a primary RNA polymerase II transcript.
Identifier: GO:0006369
Synonyms: RNA 3'-end formation by RNA polymerase II; RNA polymerase II transcription termination; transcription termination from Pol II promoter; transcription termination from RNA polymerase II promoter
Parent terms: is a DNA-templated transcription termination; part of transcription by RNA polymerase II
